Organism: Mus musculus
Source: miEAA, miRWalk GO mature

microRNAs (10):
- mmu-let-7b-5p
- mmu-miR-124-3p
- mmu-miR-17-5p
- mmu-miR-181a-5p
- mmu-miR-223-3p
- mmu-miR-26a-5p
- mmu-miR-301b-3p
- mmu-miR-324-3p
- mmu-miR-425-5p
- mmu-miR-758-3p

microRNA set: GO0030131 clathrin adaptor complex
